# ZBTB4 (zinc finger and BTB domain containing 4)

Organism: Homo sapiens
Source: ChEA3 tissue library, cervix
Content: genes co-expressed with the factor in samples of this tissue

Co-expressed genes (300):
RHBDF1, ZBTB22, PLD2, ORMDL3, PGAP3, CNOT12, HOMER3, TRADD, FOXJ2, ZC3H7B, TESK1, MAPKAPK2, MEX3D, THAP8, GNA11, GPSM1, PHF2, LDB1, CYTH3, MTSS2, DVL3, TEAD2, SPSB1, RAB11FIP3, BOK,
SLC38A12, MAP3K3, PIP5K1C, CANT1, LRP3, CTDSP2, RAB11FIP5, MAPRE3, DAB2IP, TRAM2, NAB2, DAPK3, PHETA1, RANBP10, MAPK7, TAB1, ZBTB47, CSNK1G2, TRIM8, RAB35, CCDC92, GNA12, ALAD, PDLIM7, CCDC102A,
RAB11B, CD81, KEAP1, CPNE2, TMEM240, ATXN7L3, EPDR1, PPP1R12C, KCTD2, IRS2, PRR12, CCDC61, CYB5R3, HDAC7, PPP1R18, PGAP6, FBRS, RAB3IL1, CORO1B, MRTFA, TMEM132A, YIPF2, TSPAN9, PIAS3, KLF3,
NBL1, ZNF524, EHD2, VPS37C, ZBTB7B, VGLL4, NUMBL, SNRNP70, DNAL4, PLEKHM2, RASA3, LTBP3, MOB2, EVA1B, LASP1, UBTD1, FDXR, KLF16, MXD4, LRP1, CIC, USP35, PFKL, SCAF1, MEF2D,
SAP30L, PLXNB2, INAFM1, TSC22D4, A4GALT, B4GALT7, TBC1D16, GDI1, ATAT1, AGAP3, DYRK1B, STARD3, PHC2, ERF, CST3, MINK1, EVI5L, CAVIN3, PHF1, ZMIZ1, PSKH1, UNC119, HDLBP, CDR2L, LZTS2,
SLC41A1, BAX, FBXL19, ATN1, RRBP1, IP6K1, DBN1, INO80B, BRPF3, TULP3, ABR, SAP130, CDC42EP4, ZYX, BAHCC1, MAML1, MAPK3, OGFR, ZMIZ2, ZNF865, AGPAT3, STIMATE, FAM53B, TAX1BP3, SHISAL1,
VAT1, EEIG1, LRP10, FAM219A, TMEM198, ECM1, UBXN6, FOXO3, ZDHHC1, BCL9L, PCGF2, ACVR1B, RP5-1187M17.10, TGFB1I1, ROGDI, PLEKHG5, SCARF2, OAF, CYP2F2P, TEF, PRRC2A, RGS14, ZDHHC3, NR1H2, CADM4,
ITM2C, REXO1, SLC38A10, INTS15, CPTP, ZBTB12, SH3BP5L, BCL9, SNX33, MPG, B4GALT2, ZNF628, VCF1, HGFAC, PTTG1IP, DDAH2, PLCG1, SOX12, ARHGAP23, MOB3C, GORASP1, BTBD2, SPEG, RAI1, TRIP6,
ELF4, PTOV1, SPATC1L, POFUT2, GIT1, DGKQ, NDST1, JOSD2, MAP2K7, RAB5B, PLEKHN1, SAMD14, ARHGDIA, QSOX1, GIPC1, MAP3K10, CDC42EP1, STRN4, TPM2, CAVIN1, B3GNT9, TMEM79, EPS8L2, XKR8, DUSP7,
MICAL1, ZNF784, GUK1, SLC75A1, UNK, TMEM259, DYRK3, APP, CEP131, ZNF513, PIAS4, CCDC154, CCM2, SH3PXD2A, ADD1, PMM1, PTPN23, NFE2L1, CNPPD1, SEPTIN9, R3HDM4, CHPF, PLXNB3, USP20, PPP6R2,
MAP1S, SRF, IRS1, COL1A1, MAP7D1, TMCC2, DHRS12, PPP5C, ZFAND3, TRIP10, FHIP2B, NHLRC4, TRAPPC10, PEA15, TMEM115, WWTR1, DSTNP1, ZNF768, TAOK2, TRABD, CCDC107, ABTB1, ZNF282, PLPPR2, PARVA,
SNAPC2, STBD1, BICRA, NCDN, RANBP3, TOX2, SHANK3, CASKIN2, IRF2BP1, GNL1, PEX14, RETREG2, SAP25, RHOC, CLDN23, ZNF653, ZNF532, ZNF358, RARG, CARD19, NSMF, CMTM1, SSC5D, FURIN, POLDIP3
